# GO0042769 dna damage response detection of dna damage

Organism: Mus musculus
Source: miEAA, miRWalk GO mature

microRNAs (6):
- mmu-miR-122-5p
- mmu-miR-196a-5p
- mmu-miR-30e-5p
- mmu-miR-340-5p
- mmu-miR-34b-5p
- mmu-miR-362-5p
